Relations of Homo sapiens FGF13 in curated interaction databases, through Pathway Commons

FGF13 interacts with AATF (BioGRID) [PMID 33961781]; APP (BioGRID) [PMID 21244100]; BMS1 (BioGRID) [PMID 33961781]; BUD13 (BioGRID) [PMID 33961781]; CALM1 (DIP) [PMID 22705208]; CALM2 (IntAct/DIP) [PMID 22705208, 25232683]; CALM3 (DIP) [PMID 22705208]; CEBPZ (BioGRID) [PMID 33961781]; CHD1 (BioGRID) [PMID 33961781]; CHD3 (BioGRID) [PMID 33961781]; CHERP (BioGRID) [PMID 33961781]; CLEC3B (IntAct) [PMID 17353931]; DDX10 (BioGRID) [PMID 33961781]; DDX21 (BioGRID) [PMID 33961781]; DDX31 (BioGRID) [PMID 33961781]; DDX50 (BioGRID) [PMID 33961781]; DDX51 (BioGRID) [PMID 33961781]; DDX55 (BioGRID) [PMID 33961781]; DDX56 (BioGRID) [PMID 33961781]; DHX57 (BioGRID) [PMID 33961781]; DHX8 (BioGRID) [PMID 33961781]; DKC1 (BioGRID) [PMID 33961781]; EPB41L5 (BioGRID) [PMID 33961781]; FARS2 (BioGRID) [PMID 33961781]; FBXO7 (BioGRID) [PMID 27503909].
FGF13 interacts with GLE1 (BioGRID) [PMID 33961781]; GNL2 (BioGRID) [PMID 33961781]; GZMH (BioGRID) [PMID 33961781]; HERC5 (BioGRID) [PMID 33961781]; HNF4A (BIND) [PMID 14988562]; HNRNPL (BioGRID) [PMID 28611215]; HP1BP3 (BioGRID) [PMID 33961781]; IQCJ-SCHIP1 (BioGRID) [PMID 33961781]; KBTBD7 (BioGRID) [PMID 33961781]; KNOP1 (BioGRID) [PMID 33961781]; LARP1 (BioGRID) [PMID 33961781]; MAPK13 (HPRD) [PMID 12244047]; MAPK8IP2 (IntAct/BioGRID/HPRD) [PMID 12244047, 25814554, 33961781]; MARK2 (BioGRID) [PMID 33961781]; MARK3 (BioGRID) [PMID 33961781]; MOV10 (BioGRID) [PMID 33961781]; MPHOSPH10 (BioGRID) [PMID 33961781]; MRPS18B (BioGRID) [PMID 33961781]; NAT10 (BioGRID) [PMID 33961781]; NGDN (BioGRID) [PMID 33961781]; NMNAT1 (BioGRID) [PMID 33961781]; NOC2L (BioGRID) [PMID 33961781]; NOC3L (BioGRID) [PMID 33961781]; NOL10 (BioGRID) [PMID 33961781]; NSA2 (BioGRID) [PMID 33961781].
FGF13 interacts with OSBPL3 (BioGRID) [PMID 33961781]; PATZ1 (BioGRID) [PMID 33961781]; PDCD11 (BioGRID) [PMID 33961781]; PLEKHF2 (IntAct/BioGRID) [PMID 32296183]; POP1 (BioGRID) [PMID 33961781]; PRKRA (BioGRID) [PMID 33961781]; PRNP (IntAct/BioGRID) [PMID 18482256]; PRR3 (BioGRID) [PMID 33961781]; PSEN1 (BioGRID) [PMID 21163940]; PUM3 (BioGRID) [PMID 33961781]; PURB (BioGRID) [PMID 33961781]; RBM19 (BioGRID) [PMID 33961781]; RBM28 (BioGRID) [PMID 33961781]; RPF1 (BioGRID) [PMID 33961781]; RPL15 (BioGRID) [PMID 33961781]; RPL18 (BioGRID) [PMID 33961781]; RPL26L1 (BioGRID) [PMID 33961781]; RPL3 (BioGRID) [PMID 33961781]; RPL36AL (BioGRID) [PMID 33961781]; RPL5 (BioGRID) [PMID 33961781]; RPS13 (BioGRID) [PMID 33961781]; RPS14 (BioGRID) [PMID 33961781]; RPS15 (BioGRID) [PMID 33961781]; RPS16 (BioGRID) [PMID 33961781]; RPS17 (BioGRID) [PMID 33961781].
FGF13 interacts with RPS18 (BioGRID) [PMID 33961781]; RPS19 (BioGRID) [PMID 33961781]; RPS2 (BioGRID) [PMID 33961781]; RPS24 (BioGRID) [PMID 33961781]; RPS28 (BioGRID) [PMID 33961781]; RPS3 (BioGRID) [PMID 33961781]; RPS3A (BioGRID) [PMID 33961781]; RPS5 (BioGRID) [PMID 33961781]; RPS8 (BioGRID) [PMID 33961781]; RRP1B (BioGRID) [PMID 33961781]; RRP8 (BioGRID) [PMID 33961781]; RSBN1 (BioGRID) [PMID 33961781]; SCAF4 (BioGRID) [PMID 33961781]; SCHIP1 (BioGRID) [PMID 33961781]; SCN2A (IntAct) [PMID 25232683]; SCN5A (IntAct/DIP/BioGRID) [PMID 22705208, 33961781]; SCN8A (HPRD) [PMID 15282281]; SF3B2 (BioGRID) [PMID 33961781]; SIRT1 (BioGRID) [PMID 33961781]; SREK1 (BioGRID) [PMID 33961781]; STAU1 (BioGRID) [PMID 33961781]; STAU2 (BioGRID) [PMID 33961781]; SURF6 (BioGRID) [PMID 33961781]; TAF1C (BioGRID) [PMID 33961781]; TAF1D (BioGRID) [PMID 33961781].
FGF13 interacts with THAP12 (BioGRID) [PMID 33961781]; TRIM71 (BioGRID) [PMID 33961781]; U2SURP (BioGRID) [PMID 33961781]; UBE2O (BioGRID) [PMID 33961781]; URB1 (BioGRID) [PMID 33961781]; UTP3 (BioGRID) [PMID 33961781]; WDR46 (BioGRID) [PMID 33961781]; YBX1 (BioGRID) [PMID 33961781]; YTHDC2 (BioGRID) [PMID 33961781]; ZFP62 (BioGRID) [PMID 33961781]; ZFR (BioGRID) [PMID 33961781]; ZKSCAN8 (BioGRID) [PMID 33961781]; ZNF184 (BioGRID) [PMID 33961781]; ZNF358 (BioGRID) [PMID 33961781]; ZNF446 (BioGRID) [PMID 33961781]; ZNF483 (BioGRID) [PMID 33961781]; ZNF574 (BioGRID) [PMID 33961781]; ZNF624 (BioGRID) [PMID 33961781]; ZNF629 (BioGRID) [PMID 33961781]; ZNF768 (BioGRID) [PMID 33961781]; ZSCAN25 (BioGRID) [PMID 33961781].